Organism: Aspergillus nidulans FGSC A4
Source: Gene Ontology annotations
Aspect: molecular function
Evidence codes: IEA electronic annotation

Genes annotated directly: enables, IEA (25):
- zrfD (putative plasma membrane zinc ion transporter)
- ANIA_11138 (magnesium transporter CorA family protein)
- ANIA_03988 (uncharacterized protein)
- ANIA_00782 (ankyrin repeat protein)
- zrfC (putative ZIP Zinc transporter)
- ANIA_05394 (uncharacterized protein)
- ANIA_04814 (TMEM165/GDT1 family protein)
- ANIA_06088 (uncharacterized protein)
- ANIA_05856 (uncharacterized protein)
- ANIA_06960 (uncharacterized protein)
- ANIA_07673 (Zn(2+) transporter YKE4)
- ANIA_08334 (uncharacterized protein)
- ANIA_05633 (uncharacterized protein)
- ANIA_10203 (putative ZIP family zinc transporter)
- ANIA_03231 (magnesium transporter CorA family protein)
- ANIA_11215 (uncharacterized protein)
- zrfB (low-affinity Zn(2+) transporter ZRT2)
- ANIA_00042
- ANIA_06468 (uncharacterized protein)
- ANIA_06216 (Mn(2+) transporter ATX2)
- ANIA_06940 (magnesium transporter CorA family protein)
- zrfA (high-affinity Zn(2+) transporter ZRT1)
- ANIA_08536 (uncharacterized protein)
- ANIA_10982 (putative potassium/sodium P-type ATPase)
- ANIA_06481 (uncharacterized protein)

Further genes annotated to more specific terms (62):
ANIA_05636, ANIA_06299, ANIA_06845, ANIA_07826, ANIA_02288, ANIA_03681, ANIA_06986, ANIA_05821, ANIA_10235, ANIA_01920, ANIA_03781, ANIA_07250, ANIA_05088, ANIA_07510, ANIA_09146, ANIA_01795, ANIA_00924, ANIA_10343, ANIA_02827, ANIA_08956, ANIA_05347, pmcC, ANIA_11107, ANIA_02934, ANIA_11011,
ANIA_05167, ANIA_06690, ctpA, ANIA_01628, ANIA_10250, ANIA_01076, ANIA_05035, ANIA_08842, pmcB, ANIA_06053, ANIA_10876, ANIA_01290, ANIA_07173, ANIA_06115, pmcA, ANIA_00471, ANIA_01133, ANIA_03813, ANIA_10136, ANIA_04131, ANIA_03117, ANIA_05743, ANIA_03209, ANIA_05187, ANIA_08029,
mrsA, ANIA_06642, ANIA_04990, ANIA_02218, ANIA_04508, cch1, yvc1, ANIA_06782, ANIA_07571, ANIA_05367, ANIA_04478, pmr1

GO term: metal ion transmembrane transporter activity
Enables the transfer of metal ions from one side of a membrane to the other.
Identifier: GO:0046873
Parent terms: is a monoatomic cation transmembrane transporter activity
Child terms with annotated genes: potassium ion transmembrane transporter activity (13); sodium ion transmembrane transporter activity (16); calcium ion transmembrane transporter activity (24); magnesium ion transmembrane transporter activity (11); transition metal ion transmembrane transporter activity (23); metal cation:monoatomic cation antiporter activity (12)
